# GOBP_REGULATION_OF_MITOCHONDRIAL_TRANSLATION

Organism: Mus musculus
Source: MSigDB 2026.2.Mm, GO biological process

regulation of mitochondrial translation

Members (25):
- Nsun3 (NOL1/NOP2/Sun domain family member 3)
- Slc6a6 (solute carrier family 6 (neurotransmitter transporter, taurine), member 6)
- Coa3 (cytochrome C oxidase assembly factor 3)
- Fastkd2 (FAST kinase domains 2)
- Mpv17l2 (MPV17 mitochondrial membrane protein-like 2)
- Ddx3x (DEAD box helicase 3, X-linked)
- Cdk5rap1 (CDK5 regulatory subunit associated protein 1)
- Shmt2 (serine hydroxymethyltransferase 2 (mitochondrial))
- Fastkd3 (FAST kinase domains 3)
- Ngrn (neugrin, neurite outgrowth associated)
- Mtg1 (mitochondrial ribosome-associated GTPase 1)
- Trub2 (TruB pseudouridine (psi) synthase family member 2)
- Nfat5 (nuclear factor of activated T cells 5)
- C1qbp (complement component 1, q subcomponent binding protein)
- Rpusd3 (RNA pseudouridylate synthase domain containing 3)
- Rpusd4 (RNA pseudouridylate synthase domain containing 4)
- Taco1 (translational activator of mitochondrially encoded cytochrome c oxidase I)
- Mtg2 (mitochondrial ribosome associated GTPase 2)
- Rmnd1 (required for meiotic nuclear division 1 homolog)
- Lrpprc (leucine-rich PPR-motif containing)
- Mettl8 (methyltransferase 8, methylcytidine)
- Uqcc2 (ubiquinol-cytochrome c reductase complex assembly factor 2)
- Trmt10c (tRNA methyltransferase 10C, mitochondrial RNase P subunit)
- Malsu1 (mitochondrial assembly of ribosomal large subunit 1)
- Alkbh1 (alkB homolog 1, histone H2A dioxygenase)

Exact source: GO:0070129
